Organism: Homo sapiens
Source: Human Phenotype Ontology gene annotations

Genes with this phenotype in their diseases (4):
- MYRF (myelin regulatory factor): cardiac-urogenital syndrome (OMIM:618280, 1/2)
- ZFX (zinc finger protein X-linked): intellectual developmental disorder, X-linked, syndromic 37 (OMIM:301118, 1/14)
- SRCAP (Snf2 related CREBBP activator protein): Floating-Harbor syndrome (ORPHA:2044, very rare); Floating-Harbor syndrome (OMIM:136140, 1/13)
- CFC1 (cryptic, EGF-CFC family member 1): heterotaxy, visceral, 2, autosomal (OMIM:605376)

Phenotype: Mesocardia
Mesocardia is an abnormal location of the heart in which the heart is in a midline position and the longitudinal axis of the heart lies in the mid-sagittal plane.
Identifier: HP:0011599
Parent terms: is a Abnormal anatomic location of the heart
